Organism: Homo sapiens
Source: Harmonizome dataset HMDB Metabolites of Enzymes
Set type: metabolite
Association: protein-metabolite associations by manual literature curation
Measurement: association by literature curation

Genes (34):
- APOA1 (apolipoprotein A1)
- APOA4 (apolipoprotein A4)
- APOA5 (apolipoprotein A5)
- APOB (apolipoprotein B)
- APOC3 (apolipoprotein C3)
- APOE (apolipoprotein E)
- CD36 (CD36 molecule (CD36 blood group))
- CEL (carboxyl ester lipase)
- CES1 (carboxylesterase 1)
- CETP (cholesteryl ester transfer protein)
- CPT1A (carnitine palmitoyltransferase 1A)
- CPT1B (carnitine palmitoyltransferase 1B)
- CPT2 (carnitine palmitoyltransferase 2)
- DGAT1 (diacylglycerol O-acyltransferase 1)
- DGAT2 (diacylglycerol O-acyltransferase 2)
- LIPA (lipase A, lysosomal acid type)
- LIPC (lipase C, hepatic type)
- LIPE (lipase E, hormone sensitive type)
- LIPF (lipase F, gastric type)
- LIPG (lipase G, endothelial type)
- LPL (lipoprotein lipase)
- MGLL (monoglyceride lipase)
- MOGAT1 (monoacylglycerol O-acyltransferase 1)
- MOGAT2 (monoacylglycerol O-acyltransferase 2)
- MOGAT3 (monoacylglycerol O-acyltransferase 3)
- MTTP (microsomal triglyceride transfer protein)
- P4HB (prolyl 4-hydroxylase subunit beta)
- PLB1 (phospholipase B1)
- PNLIP (pancreatic lipase)
- PNLIPRP1 (pancreatic lipase related protein 1)
- PNLIPRP2 (pancreatic lipase related protein 2 (gene/pseudogene))
- PNPLA3 (patatin like domain 3, 1-acylglycerol-3-phosphate O-acyltransferase)
- PNPLA4 (patatin like domain 4, phospholipase and triacylglycerol lipase)
- SLC27A1 (solute carrier family 27 member 1)

Gene set: TG(14:1(9Z)/22:5(4Z,7Z,10Z,13Z,16Z)/22:2(13Z,16Z))
Link: http://www.hmdb.ca/metabolites/HMDB48243
